# Restless legs syndrome susceptibility to 5

Organism: Homo sapiens
Source: Enrichr library Rare Diseases GeneRIF ARCHS4 Predictions
Set type: genes associated with a disease
Resource: https://www.ncbi.nlm.nih.gov/gene/about-generif

Genes (200):
CALM1 ATP1A3 LGI3 ARNT2 ABAT RPH3A DNAJC6 PNMA2 PACSIN1 ARHGEF9 SLC12A5 ATP1A2 TRIM2 KCNJ9 SYT1 CPLX2 ADCY1 CA10 PSD PEX5L RIMS3 GABBR1 GRIN2A SRCIN1 CABP1
NFASC NRXN2 RAB6B ENO2 KCNC1 RAPGEF4 RUNDC3A GPRC5B KCNT1 SCN4B GABRB2 TUBB4A UNC13A KIF1A TMOD2 GRIA2 SYP TMEM59L CLCN4 SPTBN4 GABBR2 TMEM151B THRA STX1B GRIN1
MPPED1 GABRD ATP2B2 TSPAN7 TMEM130 SV2A MAPRE3 MAPK8IP1 CTNND2 PSD3 NRXN1 SLC17A7 FBXL16 SNAP25 KIF5A NCAM1 APLP1 EPB41L1 DLG2 LSAMP SYT11 DLG4 CA11 CADM3 ENC1
FEZ1 MYT1L PHYHIP SCN2B KIF1B AKAP6 KALRN SV2B SYNGR1 NDRG2 ALDH2 MAPK8IP2 AMER2 STXBP1 SLC22A17 NSG2 DIRAS1 ANK3 KIF3C LYNX1 NAPB DNM1 PNMA8B JPH4 KCNA2
VSNL1 OLFM1 DLGAP1 BRSK2 GNAO1 PIANP CTNNA2 SCN2A TTLL7 AGAP1 PALM BRSK1 ELAVL3 CPNE6 KCNQ2 DCLK1 RP5-1187M17.10 APBB1 DTNA SLC6A1 PPP2R2C CHN1 CLIP3 SCAMP5 TPPP
MAPT CLASP2 ASPNAT RASGRF1 PSD2 PHF24 DIRAS2 HCN1 NYAP1 NDRG4 CEND1 CAMK2N1 CAMK2B CREG2 LONRF2 NCDN SCN1B CADM2 SCD5 SYN2 FAM131B NMNAT2 CELF3 SLC1A2 RAB3A
MCF2L OPCML GALNT17 ATP2B3 PDZD4 MAP1A DOCK3 ARHGAP21 SNCB PRRT2 HAPLN4 SYN1 SLC8A2 PAQR6 B3GAT1 CACNG7 VAMP2 NDFIP1 RTN1 RP3-403A15.5 SLC6A17 BSN KCNJ4 SLC24A2 SEPTIN3
SULT4A1 HPCAL4 ADAM11 DNM3 CAMK2A PPFIA4 SNAP91 ADAM22 GABRG2 MAP2 ATP9A ANK2 JPH3 IDS FAIM2 MTURN RBFOX3 PREPL CDK5R1 CPLX1 ATP1B2 DPP6 APBA1 GABRA1 SEPTIN4
